Organism: Drosophila melanogaster
Source: TFLink, small- and large-scale evidence

Targets (1):
RpS3A

Transcription factor: eyg (eyegone)
